PINK1 human kinase ARCHS4 coexpression
Homo sapiens, Enrichr library ARCHS4 Kinases Coexp

Set type: genes whose expression correlates most with the named gene across public RNA-seq samples
Resource: http://amp.pharm.mssm.edu/archs4

Genes (299):
MAPRE3, SYN1, COQ8A, CAMK2G, PLEKHM2, SEMA6C, PTGDS, DLG4, DNAJB2, DDN, TNNC1, AC027682.1, YTHDF3, TNNI2, ATP1A3, CPLX1, TPPP, TUBA3D, PFKFB1, PRKAR1B, PPFIA4, GLUD1P6, RTN2, SMIM10L2A, PHYHIP,
CORO6, PEBP4, DEFB109A, RBFOX1, MYBPC1, ZER1, PRKG1, ATP2A2, AC013461.1, UCP3, APOBEC2, CKMT2, TRIOBP, NPTXR, SYNPO, MYPN, CACNA1S, CSPG4P13, MYOM2, ACO2, STYXL2, LRRC39, SLC25A23, AMPD1, FHOD3,
MYH7, RP11-885B4.2, TMEM38A, GRIN1, ACTA1, FXYD1, PFKM, DVL1, POLDIP2, RCAN2, MYBPC2, CSRP3, MYF6, LDB3, SMIM10L2B, GPD1L, NEURL4, SLC25A4, LRRC20, PPP3CB, RP11-505K9.4, SYN2, ASB10, DCAF6, BMS1P7,
DNM1, NRAP, PDK2, IQSEC3, BIN1, CLSTN1, NEURL1, TLE5, NACC2, SSPN, WDTC1, CACNB1, ESRRA, ASPNAT, VGLL2, SCN4A, DUSP26, KRT18P60, MYH2, SPEG, S100A1, TMEM52, KIF1C, RP5-937E21.8, CAMK2B,
NCDN, SMPX, MAP4, TEF, PPDPFL, RP11-123K3.4, KLHL38, STAC3, BRSK1, TXLNB, LDHD, ZBTB45P2, KLHL41, MYO18A, SGCA, PTCHD3P1, PRKAG3, FAIM2, ANKRD23, CTD-2547E10.6, PGM1, FHL3, SMYD1, RP11-403P17.5, IQSEC2,
ART1, TRDN, ADPRHL1, NGEF, LGI3, PADI2, PLPP7, FHL1, RP11-574E24.3, PRKACA, TNNT3, PPP1R3C, NUP210P3, KCNJ4, RP11-1221G12.2, GOT1, RP11-1036E20.7, SLN, THRA, COX7A1, SEPTIN5, FAM163B, MYOM1, SNPH, SYPL2,
CAND2, PACSIN3, CAMK2A, MYLK2, MYOM3, DUSP29, IL17D, MAP7D1, C10orf71, PYGM, ADORA1, FYCO1, KIF5A, MYO18B, FBP2, RUNDC3A, PTP4A3, RPL3L, AK1, GRIP2, BMS1P3, PHF24, CADM3, DEXI, JPH2,
OR2C3, SMTNL2, OBSCN, NT5C1A, C14orf180, MYL9, TPM2, SVIL2P, RHOBTB2, HJV, LRRC14B, ATP1A2, LMOD2, RP11-84A14.6, ASB2, LYNX1, MYL3, MYADML2, CHRM1, ARHGEF25, SNCB, TTN, PRSS44P, TNNC2, GABARAPL1,
ACTN2, CACNG1, TMOD4, PSD, ABLIM2, CDRT15, CASQ1, ZBTB47, ATP2B2, SLC6A7, COX6A2, CAMTA2, RP11-119F19.4, CKM, FITM1, TCEA3, RP11-382B18.5, EEF1A2, MYL2, TRIM63, IDI2, TLN2, DES, KCNIP2, UNC45B,
ADSS1, OR2A1, PPP1R9B, ANKRD2, SLC12A5, SMCO1, SRL, AC093724.2, FBXO40, PERM1, CEND1, OPLAH, KLC2, RAB3A, SVIL, DUSP13B, HSPB8, SCN1B, OGDH, TOM1L2, CALM3, NDRG4, RYR1, PDLIM3, XX-FW81066F1.2,
DHRS7C, CTXN3, MYOT, ATP2A1, MFN2, CAPN3, SLC6A17, RAB6B, NCS1, HSPB6, CAP2, TCAP, CA11, PGAM2, NRGN, CARNS1, LMOD1, PACSIN1, NDRG2, MB, AC131097.4, PDE4DIP, PPP2R2C, KCNJ12, KCNT1,
TRIM54, ZCCHC24, KCNJ9, SMTNL1, LMAN1L, FOXO4, MYOZ1, ENO3, MAPK8IP1, NFE2L1, INPP5A, PPP2R5B, SLC17A7, HCN2, CPLX2, HHATL, SYP, TNNT1, SHISA4, SNTA1, HRC, MUC22, SPTBN4, CA3
